# lipid export from cell

Organism: Mus musculus
Source: Gene Ontology annotations
Aspect: biological process
Evidence codes: IMP mutant phenotype

The directed movement of a lipid from a cell, into the extracellular region.

Genes annotated directly (2):
- Sar1b (secretion associated Ras related GTPase 1B): involved in, IMP PMID:33186557
- Surf4 (surfeit gene 4): involved in, IMP PMID:33186557

Further genes annotated to more specific terms (12):
Abcb1a, Abcb1b, Abcc4, Agt, Fzd4, Inhba, Kcnq1, Lep, Nos2, Ptgs2, Selenom, Wnk4

Identifier: GO:0140353
Parent terms: is a lipid transport; is a export from cell
Child terms with annotated genes: prostaglandin secretion (4); steroid hormone secretion (8)
